# Pelger-Huet anomaly

Organism: Xenopus tropicalis
Source: Alliance of Genome Resources disease annotations
Evidence codes: IEA electronic annotation

A hematopoietic system disease characterized by white blood cells with unusually shaped nuclei that has material basis in heterozygous mutation in LBR on chromosome 1q42.12.

Associated genes (2):
- lbr (lamin B receptor): implicated via orthology, IEA based on LBR (Hsa); IEA based on LBR (Hsa), Lbr (Mmu)
- tm7sf2 (transmembrane 7 superfamily member 2): implicated via orthology, IEA based on LBR (Hsa)

Identifier: DOID:9631
Synonyms: ovoid neutrophil nuclei, developmental delay, epilepsy and skeletal abnormalities; Pelger-Huet nuclear anomaly; Pelger-Huët anomaly; Pelger-Huët nuclear anomaly; PHA; pseudo Pelger-Huet anomaly
Parent terms: is a autosomal dominant disease; is a leukocyte disease
